# WAY-643431

Organism: Homo sapiens
Source: Probes & Drugs

Targets (10):
- FFP: biochemical pActivity 4.75
- HTT (huntingtin): biochemical pActivity 4.6
- LEF: biochemical pActivity 4.6
- LMNA (lamin A/C): biochemical pActivity 4.75
- MAPT (microtubule associated protein tau): biochemical pActivity 4.7
- NPC1 (NPC intracellular cholesterol transporter 1): biochemical pActivity 5.45
- NPSR1 (neuropeptide S receptor 1): biochemical pActivity 4.9
- RAB9A (RAB9A, member RAS oncogene family): biochemical pActivity 5.45
- RORC (RAR related orphan receptor C): biochemical pActivity 4.45
- TSHR (thyroid stimulating hormone receptor): biochemical pActivity 4.6
